Organism: Canis lupus familiaris
Source: Gene Ontology annotations
Aspect: biological process
Evidence codes: IEA electronic annotation

Genes annotated directly: involved in, IEA (18):
A0A8I3N421, CALHM1, KCNJ1, KCNJ10, KCNJ11, KCNJ12, KCNJ13, KCNJ14, KCNJ15, KCNJ16, KCNJ2, KCNJ3, KCNJ6, KCNJ8, KCNJ9, SCN10A, STOM, WWP2

Further genes annotated to more specific terms (94):
- NEDD4L (NEDD4 like E3 ubiquitin protein ligase)
- DIAPH1 (diaphanous related formin 1)
- A0A8I3Q152
- CACNA2D1 (calcium voltage-gated channel auxiliary subunit alpha2delta 1)
- KCNH2 (potassium voltage-gated channel subfamily H member 2)
- SESTD1 (SEC14 and spectrin domain containing 1)
- DRD1 (dopamine receptor D1)
- UCP2 (uncoupling protein 2)
- KCNIP4 (potassium voltage-gated channel interacting protein 4)
- KCNIP3 (potassium voltage-gated channel interacting protein 3)
- DPP6 (dipeptidyl peptidase like 6)
- CACNG1 (calcium voltage-gated channel auxiliary subunit gamma 1)
- KCNS1 (potassium voltage-gated channel modifier subfamily S member 1)
- A0A8I3MJK1
- CAV1 (caveolin 1)
- CXCR3 (C-X-C motif chemokine receptor 3)
- CD19 (CD19 molecule)
- WNK2 (WNK lysine deficient protein kinase 2)
- FKBP1A (FKBP prolyl isomerase 1A)
- KCNIP1 (potassium voltage-gated channel interacting protein 1)
- A0A8I3PNY6
- HRC (histidine rich calcium binding protein)
- CACNG6 (calcium voltage-gated channel auxiliary subunit gamma 6)
- ATP1B1 (ATPase Na+/K+ transporting subunit beta 1)
- SCN5A (sodium voltage-gated channel alpha subunit 5)
- GNB2 (G protein subunit beta 2)
- PDPK1 (3-phosphoinositide dependent protein kinase 1)
- F2RL3 (F2R like thrombin or trypsin receptor 3)
- ISCU (iron-sulfur cluster assembly enzyme)
- DLG1 (discs large MAGUK scaffold protein 1)
- CAV3 (caveolin 3)
- CACNA1D (calcium voltage-gated channel subunit alpha1 D)
- P2RX4 (purinergic receptor P2X 4)
- KCNE3 (potassium voltage-gated channel subfamily E regulatory subunit 3)
- KCNE5 (potassium voltage-gated channel subfamily E regulatory subunit 5)
- F2 (coagulation factor II, thrombin)
- MMP9 (matrix metallopeptidase 9)
- KCNAB3 (potassium voltage-gated channel subfamily A regulatory beta subunit 3)
- FXYD6 (FXYD domain containing ion transport regulator 6)
- FXYD7 (FXYD domain containing ion transport regulator 7)
- AMIGO1 (adhesion molecule with Ig like domain 1)
- RYR2 (ryanodine receptor 2)
- PLCG1 (phospholipase C gamma 1)
- PTPN3 (protein tyrosine phosphatase non-receptor type 3)
- KCNK16 (potassium two pore domain channel subfamily K member 16)
- DPP10 (dipeptidyl peptidase like 10)
- KCNG4 (potassium voltage-gated channel modifier subfamily G member 4)
- HAMP (hepcidin antimicrobial peptide)
- SCN1B (sodium voltage-gated channel beta subunit 1)
- SRI (sorcin)
- FXYD1 (FXYD domain containing ion transport regulator 1)
- GRM6 (glutamate metabotropic receptor 6)
- AFG3L2 (AFG3 like matrix AAA peptidase subunit 2)
- SNCA (synuclein alpha)
- KCNG3 (potassium voltage-gated channel modifier subfamily G member 3)
- SPG7 (SPG7 matrix AAA peptidase subunit, paraplegin)
- SLC30A1 (solute carrier family 30 member 1)
- NPSR1 (neuropeptide S receptor 1)
- TRDN (triadin)
- CASQ1 (calsequestrin 1)
- KCNQ1 (potassium voltage-gated channel subfamily Q member 1)
- WNK4 (WNK lysine deficient protein kinase 4)
- PRKCE (protein kinase C epsilon)
- FXYD3 (FXYD domain containing ion transport regulator 3)
- PLN (phospholamban)
- FXYD4 (FXYD domain containing ion transport regulator 4)
- AKAP6 (A-kinase anchoring protein 6)
- UBASH3B (ubiquitin associated and SH3 domain containing B)
- CBARP (CACN subunit beta associated regulatory protein)
- ASPH (aspartate beta-hydroxylase)
- F2R (coagulation factor II thrombin receptor)
- PTK2B (protein tyrosine kinase 2 beta)
- SNTA1 (syntrophin alpha 1)
- KCNIP2 (potassium voltage-gated channel interacting protein 2)
- WNK1 (WNK lysine deficient protein kinase 1)
- GPER1 (G protein-coupled estrogen receptor 1)
- KCNE2 (potassium voltage-gated channel subfamily E regulatory subunit 2)
- FXYD2 (FXYD domain containing ion transport regulator 2)
- KCNS2 (potassium voltage-gated channel modifier subfamily S member 2)
- STK39 (serine/threonine kinase 39)
- OSR1 (odd-skipped related transcription factor 1)
- PRNP (prion protein)
- CXCL11 (C-X-C motif chemokine ligand 11)
- SELENON (selenoprotein N)
- CASQ2 (calsequestrin 2)
- CXCL10 (C-X-C motif chemokine ligand 10)
- NEDD4 (NEDD4 E3 ubiquitin protein ligase)
- RANGRF (RAN guanine nucleotide release factor)
- LOC119880472 (peptidyl-prolyl cis-trans isomerase FKBP1B)
- FKBP1B (FKBP prolyl isomerase 1B)
- KCNAB2 (potassium voltage-gated channel subfamily A regulatory beta subunit 2)
- MCUB (mitochondrial calcium uniporter dominant negative subunit beta)
- KCNAB1 (potassium voltage-gated channel subfamily A regulatory beta subunit 1)
- COMMD1 (copper metabolism domain containing 1)

GO term: regulation of monoatomic ion transmembrane transport
Any process that modulates the frequency, rate or extent of the directed movement of ions from one side of a membrane to the other.
Identifier: GO:0034765
Synonyms: regulation of ion membrane transport; regulation of transmembrane ion transport
Parent terms: is a regulation of transmembrane transport; is a regulation of monoatomic ion transport
Regulates: regulates monoatomic ion transmembrane transport
Child terms with annotated genes: negative regulation of monoatomic ion transmembrane transport (19); positive regulation of monoatomic ion transmembrane transport (37); regulation of monoatomic cation transmembrane transport (94)
